Relations of Homo sapiens CTDSP2 in MSigDB transcription factor motif sets, through Pathway Commons

CTDSP2 has its expression controlled by NFIL3.